# 3383-21-9

Organism: Homo sapiens
Source: DSigDB
Evidence: ChEMBL activity

Targets (6):
- ALDH1A1 (aldehyde dehydrogenase 1 family member A1): Potency 2818.4 nM
- BAZ2B (bromodomain adjacent to zinc finger domain 2B): Potency 28183.8 nM
- MPI (mannose phosphate isomerase): IC50 9843.6 nM
- HPGD (15-hydroxyprostaglandin dehydrogenase): Potency 3981.1 nM
- EHMT2 (euchromatic histone lysine methyltransferase 2): Potency 1584.9 nM
- KDM4A (lysine demethylase 4A): Potency 17782.8 nM
